Organism: Homo sapiens
Source: Harmonizome
Significance values for all gene-SNP pairs testing likelihood that SNP affects gene expression

chr2_171748889_G_A_b38: DYNC1I2
  SNP on Chromosome 2 (Genotype Tissue Expression, rs4667694)
chr17_36460675_T_C_b38: DUT-AS1
  SNP on Chromosome 17 (Genotype Tissue Expression, rs11651338)
chr3_48265345_A_G_b38: ZNF589
  SNP on Chromosome 3 (Genotype Tissue Expression, rs6442110)
chr5_148040461_A_G_b38: SPINK5
  SNP on Chromosome 5 (Genotype Tissue Expression, rs1422982)
chr7_116747967_C_T_b38: SLTM
  SNP on Chromosome 7 (Genotype Tissue Expression, rs35759345)
chr9_109036045_C_A_b38: CTNNAL1
  SNP on Chromosome 9 (Genotype Tissue Expression, rs6477686)
chr12_95980972_G_A_b38: HAL
  SNP on Chromosome 12 (Genotype Tissue Expression, rs2270318)
chr1_93396254_A_G_b38: DR1
  SNP on Chromosome 1 (Genotype Tissue Expression, rs771466)
chr17_74605679_G_C_b38: RAB37, NHERF1
  SNP on Chromosome 17 (Genotype Tissue Expression, rs559743)
chr19_15900332_T_C_b38: CYP4F11, CYP4F2
  SNP on Chromosome 19 (Genotype Tissue Expression, rs1974567)
chr7_129284066_T_A_b38: AHCYL2
  SNP on Chromosome 7 (Genotype Tissue Expression, rs4440569)
chr5_178727173_C_T_b38: MSANTD5
  SNP on Chromosome 5 (Genotype Tissue Expression, rs56185007)
chr3_48254210_C_T_b38: ZNF589
  SNP on Chromosome 3 (Genotype Tissue Expression, rs71323391)
chr2_113819242_C_T_b38: SLC35F5
  SNP on Chromosome 2 (Genotype Tissue Expression, rs7589706)
chr15_89874767_C_G_b38: AP3S2
  SNP on Chromosome 15 (Genotype Tissue Expression, rs8026131)
chr1_94820529_G_A_b38: SLC44A3
  SNP on Chromosome 1 (Genotype Tissue Expression, rs11165252)
chr1_220706515_T_C_b38: C1orf115
  SNP on Chromosome 1 (Genotype Tissue Expression, rs774132)
chr1_46584983_G_A_b38: MKNK1
  SNP on Chromosome 1 (Genotype Tissue Expression, rs55680528)
chr17_39872867_C_G_b38: ORMDL3, GSDMB
  SNP on Chromosome 17 (Genotype Tissue Expression, rs12936231)
chr11_65879086_C_A_b38: CTSW
  SNP on Chromosome 11 (Genotype Tissue Expression, rs601863)
chr1_74216284_A_G_b38: FPGT
  SNP on Chromosome 1 (Genotype Tissue Expression, rs792321)
chr18_12576002_A_G_b38: SPIRE1
  SNP on Chromosome 18 (Genotype Tissue Expression, rs12957151)
chr16_72045090_TG_T_b38: HPR
  SNP on Chromosome 16 (Genotype Tissue Expression, rs35283911)
chr2_240014693_A_G_b38: NDUFA10
  SNP on Chromosome 2 (Genotype Tissue Expression, rs2289407)
chr4_69045631_G_A_b38: UGT2B7
  SNP on Chromosome 4 (Genotype Tissue Expression, rs4351079)
chr17_82418779_C_T_b38: OGFOD3
  SNP on Chromosome 17 (Genotype Tissue Expression, rs4789770)
chr4_163526824_C_A_b38: MARCHF1
  SNP on Chromosome 4 (Genotype Tissue Expression, rs1044722)
chr11_61146128_C_T_b38: CD5
  SNP on Chromosome 11 (Genotype Tissue Expression, rs616346)
chr7_76506631_A_G_b38: UPK3B
  SNP on Chromosome 7 (Genotype Tissue Expression, rs4728786)
chr17_63863219_C_T_b38: FTSJ3
  SNP on Chromosome 17 (Genotype Tissue Expression, rs187935889)

Collection: GTEx eQTL 2025
